GO term: foramen ovale closure
Species: Homo sapiens
Database: Gene Ontology annotations
Description: The morphogenetic process in which the foramen ovale closes after birth, to prevent blood flow between the right and left atria. In the fetal heart, the foramen ovale allows blood to enter the left atrium from the right atrium. Closure of the foramen ovale after birth stops this blood flow.
Identifier: GO:0035922
Synonyms: foramen ovale of heart closure
Parent terms: is a anatomical structure morphogenesis; part of cardiac septum morphogenesis
Aspect: biological process
Evidence codes: IMP mutant phenotype

Genes annotated directly (1):
- TBX20 (T-box transcription factor 20): involved in, IMP PMID:19762328
